Organism: Canis lupus familiaris
Source: Gene Ontology annotations
Aspect: biological process
Evidence codes: IBA biological aspect of ancestor; IEA electronic annotation

Genes annotated directly (1):
- UBIAD1 (UbiA prenyltransferase domain containing 1): involved in, IBA; IEA

GO term: vitamin K biosynthetic process
The chemical reactions and pathways resulting in the formation of any of the forms of vitamin K, quinone-derived vitamins which are involved in the synthesis of blood-clotting factors in mammals.
Identifier: GO:0042371
Synonyms: vitamin K anabolism; vitamin K biosynthesis; vitamin K formation; vitamin K synthesis
Parent terms: is a ketone biosynthetic process; is a fat-soluble vitamin biosynthetic process; is a vitamin K metabolic process
